ATR (ATR checkpoint kinase)
Homo sapiens, KEA3, Cheng.PPI library

Content: binding partners compiled by Cheng and colleagues

Interacting proteins (75):
- MSH2 (mutS homolog 2)
- IKBKG (inhibitor of nuclear factor kappa B kinase regulatory subunit gamma)
- ARHGEF1 (Rho guanine nucleotide exchange factor 1)
- SIRT2 (sirtuin 2)
- CREB1 (cAMP responsive element binding protein 1)
- UPF1 (UPF1 RNA helicase and ATPase)
- HDAC1 (histone deacetylase 1)
- SNIP1 (Smad nuclear interacting protein 1)
- CHEK1 (checkpoint kinase 1)
- CHD4 (chromodomain helicase DNA binding protein 4)
- MCM7 (minichromosome maintenance complex component 7)
- PIK3CA (phosphatidylinositol-4,5-bisphosphate 3-kinase catalytic subunit alpha)
- MCM2 (minichromosome maintenance complex component 2)
- HDAC2 (histone deacetylase 2)
- HSPA4 (heat shock protein family A (Hsp70) member 4)
- MTA2 (metastasis associated 1 family member 2)
- SMC1A (structural maintenance of chromosomes 1A)
- RPA1 (replication protein A1)
- CDK9 (cyclin dependent kinase 9)
- PTS (6-pyruvoyltetrahydropterin synthase)
- MCPH1 (microcephalin 1)
- RAD17 (RAD17 checkpoint clamp loader component)
- HSP90AA1 (heat shock protein 90 alpha family class A member 1)
- AP2A2 (adaptor related protein complex 2 subunit alpha 2)
- FLT1 (fms related receptor tyrosine kinase 1)
- TREX1 (three prime repair exonuclease 1)
- MSH6 (mutS homolog 6)
- EEF1E1 (eukaryotic translation elongation factor 1 epsilon 1)
- ATRIP (ATR interacting protein)
- ARRB1 (arrestin beta 1)
- RHEB (Ras homolog, mTORC1 binding)
- BRCA2 (BRCA2 DNA repair associated)
- TCF4 (transcription factor 4)
- SIRT3 (sirtuin 3)
- TELO2 (telomere maintenance 2)
- GCDH (glutaryl-CoA dehydrogenase)
- POLN (DNA polymerase nu)
- CINP (cyclin dependent kinase 2 interacting protein)
- E2F1 (E2F transcription factor 1)
- EP300 (EP300 lysine acetyltransferase)
- MRE11 (MRE11 double strand break repair nuclease)
- HDAC3 (histone deacetylase 3)
- WRN (WRN RecQ like helicase)
- RPA2 (replication protein A2)
- PMS1 (PMS1 homolog 1, mismatch repair system component)
- LIG4 (DNA ligase 4)
- RAD9A (RAD9 checkpoint clamp component A)
- CHEK2 (checkpoint kinase 2)
- AATF (apoptosis antagonizing transcription factor)
- CLK2 (CDC like kinase 2)
- PA2G4 (proliferation-associated 2G4)
- TTI1 (TELO2 interacting protein 1)
- TOPBP1 (DNA topoisomerase II binding protein 1)
- NBN (nibrin)
- XRCC5 (X-ray repair cross complementing 5)
- KDR (kinase insert domain receptor)
- H2AX (H2A.X variant histone)
- PPP2R2A (protein phosphatase 2 regulatory subunit Balpha)
- HUS1 (HUS1 checkpoint clamp component)
- BRCA1 (BRCA1 DNA repair associated)
- POLD1 (DNA polymerase delta 1, catalytic subunit)
- BLM (BLM RecQ like helicase)
- CDC6 (cell division cycle 6)
- RAD1 (RAD1 checkpoint DNA exonuclease)
- CDC5L (cell division cycle 5 like)
- E4F1 (E4F transcription factor 1)
- CEP164 (centrosomal protein 164)
- XPC (XPC complex subunit, DNA damage recognition and repair factor)
- XPA (XPA, DNA damage recognition and repair factor)
- HDAC4 (histone deacetylase 4)
- CLSPN (claspin)
- TP53 (tumor protein p53)
- NCOA2 (nuclear receptor coactivator 2)
- ATM (ATM serine/threonine kinase)
- MTA1 (metastasis associated 1)
